PMC8350019-mmc3.xlsx-DESeq2 Pten Vs Control Batch LF-ensembl LTF
Homo sapiens, Enrichr library Rummagene transcription factors

Study: PMC8350019
Set type: gene sets mined from supplementary tables of open-access papers
Resource: https://rummagene.com/

Genes (142):
NR0B1, ADGRL4, FAIM2, DIRAS2, SOCS4, CYB5R4, ATP11C, PTGDR, TACSTD2, IGFN1, MCTP1, GLRB, HIPK3, FSD1, HOMER1, EMP2, SCN1B, ACTG2, EDIL3, CD22, DSP, TPPP3, IL7R, GALC, BLTP2,
LIPH, SLC41A1, GLI1, TNFSF13B, USP15, DTNA, RTN4RL1, RAB15, TNFRSF10B, POGLUT3, ZMYND12, LSM14A, HAP1, NID1, IL6ST, NTM, MTPN, PRR7, FAM171B, ST6GALNAC5, TNFRSF10C, NEGR1, POLR3E, PLSCR4, CRABP2,
ALCAM, TRIM54, TNFRSF10A, NT5DC2, SCUBE3, FGF13, UNC13D, ARSI, TMEM40, TOP1MT, REEP2, CHPF, CABCOCO1, KIF5A, BASP1, ADAMTS4, ALDH1L1, DES, PPP1R14B, DNM1, LOX, ATP6V1G2, SLC40A1, NRXN2, SPOPL,
NPAS3, SAR1B, TNFRSF10D, PAG1, AMPH, SMIM10L1, CASP1, ANO10, ELN, ZNF385A, RNF112, ELFN1, GDF11, TNC, SEMA3A, SEC24B, CDH5, PANK3, RAB39B, CDK14, TMEM184B, CLIC4, PXYLP1, SCAMP1, DNMT1,
HS6ST1, ICMT, ALDH1B1, GOLGA4, GCK, NEK7, PTEN, FABP3, PIANP, H2AC4, SH3PXD2A, OTOF, TTC39A, RBPMS2, TRPV4, LBH, CEND1, NUDT15, SLC37A2, CACNG7, WNT10B, IQSEC1, EMC9, STEAP3, SGTA,
ZDHHC20, DOK5, OSGIN2, THG1L, TLN1, TGFBR1, UPB1, ARL4C, YWHAH, SHOX2, H2AC8, TNFSF18, IPO11, KCNIP3, FGFR2, RNF144B, PKD1L2
